Epicrates cenchria: curated Gene Ontology annotations
Source: UniProt-GOA
Evidence codes: ISS sequence or structural similarity

mitochondrial inner membrane (cellular component, GO:0005743)
- MT-CYB (Cytochrome b): located in, ISS
